Metaphyseal sclerosis
Homo sapiens, Human Phenotype Ontology gene annotations

Abnormally increased density of metaphyseal bone.

Identifier: HP:0004979
Synonyms: Increased bone density in wide portion of long bone; Sclerotic metaphyses
Parent terms: is a Abnormal metaphysis morphology
Child terms with annotated genes: Streaky metaphyseal sclerosis (1); Metaphyseal dappling (1)

Genes with this phenotype in their diseases (10):
- ACP5 (acid phosphatase 5, tartrate resistant): Spondyloenchondrodysplasia with immune dysregulation (OMIM:607944)
- ANAPC1 (anaphase promoting complex subunit 1): Rothmund-Thomson syndrome type 1 (ORPHA:221008, very rare)
- CENPE (centromere protein E): microcephaly 13, primary, autosomal recessive (OMIM:616051, 1/2)
- COL10A1 (collagen type X alpha 1 chain): Schmid metaphyseal chondrodysplasia (OMIM:156500, 1/1)
- CTC1 (CST telomere replication complex component 1): cerebroretinal microangiopathy with calcifications and cysts 1 (OMIM:612199)
- DNAJC21 (DnaJ heat shock protein family (Hsp40) member C21): Shwachman-Diamond syndrome 1 (OMIM:260400)
- MMP13 (matrix metallopeptidase 13): metaphyseal chondrodysplasia, Spahr type (OMIM:250400)
- RECQL4 (RecQ like helicase 4): Rothmund-Thomson syndrome type 2 (ORPHA:221016, occasional)
- SBDS (SBDS ribosome maturation factor): Shwachman-Diamond syndrome 1 (OMIM:260400)
- SRP54 (signal recognition particle 54): Shwachman-Diamond syndrome 1 (OMIM:260400)

Further genes annotated to more specific terms (2):
- KIF22 (kinesin family member 22)
- COL2A1 (collagen type II alpha 1 chain)
